# ATF5

Organism: Homo sapiens
Source: miEAA, NPInter mature

microRNAs (23):
hsa-miR-1178-3p, hsa-miR-1303, hsa-miR-141-3p, hsa-miR-142-3p, hsa-miR-150-3p, hsa-miR-1912-3p, hsa-miR-1913, hsa-miR-200a-3p, hsa-miR-21-3p, hsa-miR-29a-3p, hsa-miR-3130-3p, hsa-miR-324-3p, hsa-miR-4258, hsa-miR-4290, hsa-miR-487a-3p, hsa-miR-487b-3p, hsa-miR-515-3p, hsa-miR-519e-3p, hsa-miR-548c-3p, hsa-miR-596, hsa-miR-610, hsa-miR-767-3p, hsa-miR-770-5p
